Factor: BRCA1 (BRCA1 DNA repair associated)
Organism: Homo sapiens
Source: GTRD 20.06 (part 1 of 5)
Method: at least one ChIP-seq meta-cluster of the factor in the promoter, -1000 to +100 bp from the transcription start site

Bound genes (15068):
A1BG, A1BG-AS1, A2M-AS1, AAAS, AACS, AADAT, AAGAB, AAK1, AAMDC, AAMP, AANAT, AAR2, AARS1, AARS2, AARSD1, AASDH, AASDHPPT, AATBC, AATF, ABCA10, ABCA11P, ABCA15P, ABCA17P, ABCA2, ABCA3,
ABCA5, ABCA7, ABCB10, ABCB6, ABCB8, ABCB9, ABCC1, ABCC10, ABCC11, ABCC12, ABCC3, ABCC4, ABCC5, ABCC8, ABCD1, ABCD3, ABCD4, ABCE1, ABCF1, ABCF2, ABCF3, ABCG1, ABHD10, ABHD11, ABHD12,
ABHD13, ABHD14A, ABHD14A-ACY1, ABHD14B, ABHD16A, ABHD17A, ABHD17B, ABHD17C, ABHD18, ABHD2, ABHD3, ABHD5, ABHD6, ABHD8, ABI1, ABI2, ABITRAM, ABL1, ABL2, ABLIM1, ABLIM2, ABLIM3, ABR, ABRAXAS1, ABRAXAS2,
ABT1, ABTB1, AC000035.1, AC000403.1, AC002310.2, AC002310.4, AC002470.1, AC003101.2, AC003102.1, AC003685.1, AC003986.2, AC003988.1, AC003991.1, AC004156.1, AC004471.1, AC004542.1, AC004551.1, AC004771.3, AC004771.4, AC004803.1, AC004825.2, AC004839.2, AC004854.2, AC004869.2, AC004895.1,
AC004908.2, AC004917.1, AC005229.4, AC005329.3, AC005332.1, AC005332.4, AC005342.1, AC005486.1, AC005523.1, AC005540.1, AC005614.1, AC005696.1, AC005759.1, AC005779.2, AC005785.1, AC005786.2, AC005837.4, AC005912.2, AC005920.1, AC006058.3, AC006115.1, AC006116.9, AC006213.2, AC006299.1, AC006449.6,
AC006483.2, AC006504.7, AC007029.1, AC007250.1, AC007405.3, AC007663.3, AC007686.3, AC007834.1, AC007849.1, AC007881.3, AC007950.2, AC008115.1, AC008406.3, AC008443.3, AC008443.4, AC008572.1, AC008608.2, AC008622.2, AC008667.4, AC008676.1, AC008686.1, AC008734.2, AC008735.1, AC008735.2, AC008738.1,
AC008750.5, AC008760.2, AC008763.1, AC008764.6, AC008825.1, AC008897.2, AC008897.3, AC008957.3, AC009065.1, AC009093.2, AC009093.6, AC009118.2, AC009126.1, AC009133.2, AC009133.4, AC009163.7, AC009229.1, AC009309.1, AC009403.2, AC009495.3, AC009570.1, AC009720.1, AC009812.1, AC009831.1, AC009961.1,
AC010198.1, AC010201.1, AC010223.1, AC010271.2, AC010319.3, AC010319.5, AC010327.5, AC010336.1, AC010463.2, AC010485.1, AC010504.1, AC010654.1, AC010735.2, AC010761.2, AC010761.5, AC010761.6, AC010913.1, AC010973.2, AC010980.1, AC010997.3, AC010997.5, AC011445.2, AC011466.1, AC011468.5, AC011481.1,
AC011495.3, AC011498.1, AC011500.3, AC011747.2, AC011815.1, AC012065.1, AC012306.2, AC012307.1, AC012313.7, AC012313.9, AC012358.3, AC012368.1, AC012508.1, AC012615.1, AC012676.3, AC013394.1, AC013565.3, AC015726.1, AC015726.2, AC015795.1, AC015802.4, AC015813.1, AC015813.4, AC015819.2, AC015849.2,
AC015912.3, AC016027.1, AC016257.1, AC016405.2, AC016526.4, AC016738.1, AC016773.1, AC016831.1, AC016876.3, AC017083.1, AC017100.1, AC017104.1, AC018521.3, AC018553.2, AC018653.1, AC018716.1, AC018761.2, AC019131.1, AC019254.1, AC019257.2, AC020558.1, AC020659.2, AC020765.2, AC020910.5, AC020922.4,
AC020931.1, AC020978.4, AC021016.3, AC021188.1, AC021491.1, AC022034.4, AC022098.2, AC022098.4, AC022146.2, AC022154.1, AC022364.1, AC022509.3, AC022509.4, AC022613.2, AC022784.3, AC023389.1, AC023509.3, AC023790.2, AC024267.6, AC024575.1, AC025165.5, AC025262.1, AC025283.2, AC025287.2, AC025287.3,
AC025442.1, AC025580.3, AC025766.1, AC026191.1, AC026202.2, AC026202.3, AC026458.2, AC026471.1, AC026471.5, AC026691.1, AC026770.1, AC026803.2, AC027031.2, AC027045.2, AC027088.1, AC027307.1, AC027575.2, AC027644.3, AC027682.6, AC034102.3, AC034102.6, AC044839.2, AC044849.1, AC048341.2, AC051619.6,
AC051619.8, AC051649.1, AC053503.5, AC062015.1, AC064801.1, AC064805.1, AC064807.3, AC067750.1, AC067930.1, AC068205.2, AC068418.1, AC068473.5, AC068580.1, AC068724.1, AC068790.6, AC068831.6, AC069185.1, AC069213.1, AC073046.1, AC073050.1, AC073263.2, AC073343.2, AC073389.1, AC073508.3, AC073842.2,
AC073896.4, AC073957.1, AC074032.1, AC074044.1, AC074212.1, AC074286.1, AC078802.1, AC078846.1, AC078850.2, AC078929.1, AC079305.1, AC079305.3, AC079313.2, AC079447.1, AC079610.1, AC079949.1, AC079949.2, AC080013.5, AC080188.1, AC083843.2, AC083880.1, AC084018.1, AC084018.2, AC084082.1, AC084125.1,
AC084211.1, AC084855.1, AC084871.1, AC087164.1, AC087190.2, AC087239.1, AC087276.2, AC087280.2, AC087289.2, AC087388.1, AC087521.3, AC087623.2, AC090116.1, AC090360.1, AC090607.5, AC090826.2, AC090844.2, AC090912.1, AC090970.2, AC091045.1, AC091133.3, AC091212.1, AC091271.1, AC091820.2, AC091965.1,
AC092117.1, AC092119.3, AC092143.2, AC092171.4, AC092265.1, AC092295.1, AC092435.1, AC092468.1, AC092535.4, AC092620.2, AC092667.1, AC092675.1, AC092720.1, AC092807.3, AC092944.1, AC093152.1, AC093249.2, AC093424.1, AC093503.1, AC093512.1, AC093620.1, AC093677.2, AC093904.1, AC096536.2, AC096649.1,
AC096736.1, AC096920.1, AC097372.1, AC097532.2, AC098850.2, AC098934.4, AC099343.2, AC099508.1, AC099524.1, AC099541.1, AC100778.3, AC100793.2, AC100835.1, AC103591.3, AC103702.1, AC103724.3, AC103925.1, AC103952.1, AC104123.1, AC104187.1, AC104389.2, AC104472.1, AC104506.1, AC104564.3, AC104662.2,
AC104985.2, AC105020.6, AC105137.2, AC105180.1, AC106028.2, AC106739.1, AC106791.2, AC106874.1, AC108134.2, AC108142.1, AC110285.6, AC110769.2, AC112220.2, AC112236.2, AC112721.2, AC112907.3, AC114271.1, AC114488.3, AC114489.1, AC114730.1, AC114956.1, AC114956.3, AC115618.1, AC116021.1, AC116036.2,
AC117383.1, AC117394.2, AC118553.1, AC118555.1, AC118754.2, AC120024.1, AC120114.2, AC120498.9, AC121761.2, AC121764.1, AC123595.2, AC124276.1, AC125494.1, AC125603.4, AC126696.1, AC126763.1, AC126773.6, AC127002.2, AC127029.2, AC128687.2, AC130343.2, AC131235.3, AC132872.1, AC132872.2, AC133550.3,
AC133552.5, AC134043.2, AC134349.1, AC134682.1, AC134772.1, AC135012.2, AC135048.3, AC135050.5, AC135178.4, AC137590.2, AC137630.3, AC137834.2, AC138207.4, AC138466.1, AC139530.1, AC139887.1, AC142472.1, AC144450.1, AC145285.3, AC145285.6, AC211476.2, AC231533.1, AC233280.1, AC233702.9, AC233992.3,
AC239800.2, AC242426.2, AC242426.3, AC243571.2, AC243585.2, AC243829.1, AC244453.2, AC245014.1, AC245014.3, AC245052.1, AC245140.2, AC246785.3, AC254629.1, ACAA1, ACACA, ACACB, ACAD10, ACAD11, ACAD8, ACAD9, ACADM, ACADS, ACADSB, ACADVL, ACAP1,
ACAP2, ACAP3, ACAT1, ACAT2, ACBD3, ACBD4, ACBD5, ACCS, ACD, ACER3, ACIN1, ACKR2, ACLY, ACO1, ACO2, ACOT11, ACOT13, ACOT7, ACOT8, ACOT9, ACOX1, ACOX2, ACOX3, ACP1, ACP2,
ACP6, ACSF2, ACSF3, ACSL1, ACSL3, ACSL4, ACSL6, ACSS2, ACTA2, ACTB, ACTG1, ACTL6A, ACTMAP, ACTN1, ACTN1-DT, ACTN3, ACTN4, ACTR10, ACTR1A, ACTR1B, ACTR2, ACTR3, ACTR3B, ACTR3C, ACTR5,
ACTR6, ACTR8, ACVR1, ACVR1B, ACVR1C, ACVR2A, ACVR2B, ACVR2B-AS1, ACY1, ACYP1, ACYP2, AD000671.3, ADAD2, ADAM10, ADAM11, ADAM15, ADAM17, ADAM22, ADAM23, ADAM8, ADAM9, ADAMTS1, ADAMTS10, ADAMTS14, ADAMTS18,
ADAMTS19, ADAMTS3, ADAMTS6, ADAMTS7, ADAMTS7P4, ADAMTSL4, ADAMTSL5, ADAP1, ADAP2, ADAR, ADARB1, ADARB2-AS1, ADAT1, ADAT2, ADCK1, ADCK2, ADCK5, ADCY3, ADCY6, ADCY6-DT, ADCY7, ADD1, ADGRA2, ADGRA3, ADGRA3P1,
ADGRB2, ADGRB3, ADGRE2, ADGRE3, ADGRE5, ADGRF3, ADGRG1, ADGRG3, ADGRG6, ADGRL1, ADGRL1-AS1, ADGRV1, ADH5, ADHFE1, ADIPOR1, ADIPOR2, ADISSP, ADK, ADM, ADNP, ADNP-AS1, ADNP2, ADO, ADORA2A, ADPGK,
ADPRHL1, ADPRM, ADPRS, ADRA1B, ADRA1D, ADRA2C, ADRB1, ADRM1, ADSL, ADSS1, ADSS2, ADTRP, AEBP1, AEBP2, AEN, AF064860.1, AF106564.1, AF111167.1, AF124730.1, AF129075.2, AF213884.3, AFAP1, AFDN, AFF1, AFF3,
AFF4, AFF4-DT, AFG1L, AFG2A, AFG2B, AFG3L1P, AFG3L2, AFMID, AFTPH, AGA, AGAP1, AGAP2, AGAP2-AS1, AGAP3, AGBL2, AGBL3, AGBL5, AGBL5-AS1, AGFG1, AGFG2, AGGF1, AGK, AGK-DT, AGL, AGO1,
AGO2, AGO3, AGO4, AGPAT1, AGPAT3, AGPAT5, AGPS, AGPS-DT, AGRN, AGT, AGTPBP1, AGTR1, AHCTF1, AHCY, AHCYL1, AHCYL2, AHDC1, AHI1, AHI1-DT, AHNAK, AHNAK2, AHRR, AHSA1, AHSA2P, AIDA,
AIFM1, AIFM3, AIG1, AIMP1, AIMP2, AIP, AIPL1, AIRIM, AJ003147.1, AJ003147.2, AJ239328.1, AJUBA, AK1, AK2, AK3, AK4, AK5, AK6, AK7, AK9, AKAP1, AKAP1-DT, AKAP10, AKAP11, AKAP12,
AKAP13, AKAP17A, AKAP2, AKAP3, AKAP5, AKAP7, AKAP8, AKAP8L, AKAP9, AKIP1, AKIRIN1, AKIRIN2, AKNAD1, AKR1A1, AKR1B1, AKR1D1, AKR1E2, AKR7A2, AKT1, AKT1S1, AKT2, AKT3, AKTIP, AL008635.1, AL008718.2,
AL020996.1, AL020997.2, AL021878.2, AL022157.1, AL022313.2, AL022328.1, AL022724.2, AL023803.3, AL023806.1, AL023881.1, AL031432.3, AL031665.2, AL031705.1, AL031848.2, AL033504.1, AL033528.2, AL034428.1, AL034548.1, AL035420.3, AL035701.1, AL049569.1, AL049597.2, AL049775.3, AL049780.2, AL049796.1,
AL049840.4, AL049874.3, AL080276.2, AL109614.1, AL109811.4, AL109945.1, AL110292.1, AL117332.1, AL117335.1, AL118522.1, AL118558.3, AL121672.3, AL121759.1, AL121906.1, AL121944.1, AL132711.1, AL132857.1, AL133346.1, AL133372.2, AL133551.1, AL135818.2, AL135905.1, AL136131.2, AL136131.3, AL136295.7,
AL136301.1, AL136309.4, AL136982.7, AL137009.1, AL137802.2, AL137856.1, AL138762.1, AL138831.1, AL138831.2, AL138966.2, AL139035.1, AL139099.4, AL139161.1, AL139246.4, AL139246.5, AL139286.2, AL139288.1, AL139384.2, AL139412.1, AL139424.1, AL157400.5, AL157813.1, AL157888.1, AL157904.1, AL158151.3,
AL158152.2, AL158211.3, AL158835.2, AL159972.1, AL160291.1, AL160313.1, AL161640.1, AL161729.1, AL161729.2, AL161756.1, AL161772.1, AL161937.1, AL162171.1, AL162258.2, AL162311.3, AL162497.1, AL162713.1, AL353651.1, AL353708.1, AL353708.3, AL353771.1, AL353801.3, AL353803.4, AL354811.1, AL354892.1,
AL354919.2, AL355001.2, AL355075.4, AL355472.2, AL355482.1, AL355490.2, AL356019.1, AL356310.1, AL356441.1, AL356488.2, AL357033.3, AL357078.1, AL357314.1, AL358472.4, AL358473.1, AL358790.1, AL358933.1, AL359182.1, AL359397.1, AL359636.1, AL359710.1, AL359711.2, AL359878.1, AL359979.1, AL360012.1,
AL360157.1, AL360219.1, AL360270.3, AL365295.1, AL365436.2, AL390718.1, AL390866.1, AL391069.3, AL391834.2, AL391869.1, AL391988.1, AL392046.1, AL392172.1, AL445237.1, AL445471.2, AL445645.1, AL445685.1, AL449266.1, AL450992.1, AL451042.1, AL451085.1, AL512380.2, AL512598.1, AL512604.3, AL512625.2,
AL513211.1, AL513320.1, AL590705.1, AL590714.1, AL590787.1, AL590822.1, AL592164.1, AL592166.1, AL596094.1, AL596325.2, AL627171.1, AL627230.4, AL645608.1, AL645939.4, AL645941.1, AL645941.3, AL669970.2, AL670729.2, AL671710.1, AL683887.1, AL691403.2, AL691432.2, AL731577.2, AL732314.6, AL928654.2,
ALAD, ALAS1, ALCAM, ALDH16A1, ALDH18A1, ALDH1A2, ALDH1B1, ALDH1L2, ALDH3A1, ALDH3A2, ALDH3B1, ALDH4A1, ALDH5A1, ALDH6A1, ALDH7A1, ALDH9A1, ALDOA, ALG1, ALG10, ALG10B, ALG11, ALG12, ALG13, ALG14, ALG2,
ALG3, ALG5, ALG6, ALG8, ALG9, ALK, ALKBH1, ALKBH2, ALKBH3, ALKBH3-AS1, ALKBH4, ALKBH5, ALKBH6, ALKBH7, ALKBH8, ALMS1, ALOX12B, ALOXE3, ALPK2, ALS2, ALX4, ALYREF, AMACR, AMANZI, AMBRA1,
AMD1, AMDHD1, AMDHD2, AMER1, AMFR, AMH, AMIGO1, AMIGO2, AMMECR1, AMMECR1L, AMN1, AMN1-AS1, AMOTL1, AMOTL2, AMPD2, AMPD3, AMZ2, AMZ2P1, ANAPC1, ANAPC10, ANAPC11, ANAPC13, ANAPC15, ANAPC16, ANAPC2,
ANAPC4, ANAPC5, ANAPC7, ANG, ANGEL1, ANGEL2, ANGPT1, ANGPTL2, ANGPTL6, ANK1, ANK2, ANKAR, ANKDD1A, ANKEF1, ANKFY1, ANKH, ANKHD1, ANKHD1-DT, ANKHD1-EIF4EBP3, ANKIB1, ANKLE2, ANKMY1, ANKMY2, ANKRA2, ANKRD1,
ANKRD10, ANKRD11, ANKRD11-AS2, ANKRD12, ANKRD13A, ANKRD13B, ANKRD13C, ANKRD13C-DT, ANKRD13D, ANKRD16, ANKRD17, ANKRD17-DT, ANKRD18B, ANKRD20A18P, ANKRD23, ANKRD24, ANKRD26, ANKRD27, ANKRD28, ANKRD29, ANKRD31, ANKRD33B, ANKRD33BP1, ANKRD34A, ANKRD36,
ANKRD36B, ANKRD36C, ANKRD37, ANKRD39, ANKRD40, ANKRD42, ANKRD42-DT, ANKRD44, ANKRD46, ANKRD49, ANKRD50, ANKRD52, ANKRD54, ANKRD6, ANKRD7, ANKS1A, ANKS1B, ANKS3, ANKS6, ANKUB1, ANKZF1, ANLN, ANO10, ANO6, ANO7,
ANO8, ANP32A, ANP32B, ANP32BP1, ANP32E, ANTKMT, ANTXR1, ANTXR2, ANXA11, ANXA2, ANXA2R, ANXA2R-AS1, ANXA4, ANXA5, ANXA6, ANXA7, AOPEP, AOX1, AP000347.2, AP000350.5, AP000640.1, AP000692.2, AP000769.2, AP000777.1, AP000781.1,
AP000864.1, AP000879.2, AP000892.1, AP000894.4, AP000897.1, AP000936.1, AP001062.2, AP001107.3, AP001107.5, AP001160.2, AP001160.3, AP001178.1, AP001266.1, AP001267.1, AP001267.2, AP001269.4, AP001363.2, AP001412.1, AP001432.1, AP001437.1, AP001453.1, AP001469.3, AP001619.1, AP002433.1, AP002478.2,
AP003064.1, AP003068.1, AP003068.3, AP003119.3, AP003419.2, AP003419.3, AP003900.1, AP004609.1, AP004609.3, AP005137.2, AP005264.1, AP005329.3, AP006287.2, AP006621.1, AP1AR, AP1B1, AP1G1, AP1G2, AP1M1, AP1S1, AP1S2, AP1S3, AP2A1, AP2A2, AP2B1,
AP2M1, AP2S1, AP3B1, AP3B2, AP3D1, AP3M1, AP3M2, AP3S1, AP3S2, AP4B1, AP4E1, AP4M1, AP4S1, AP5B1, AP5M1, AP5S1, AP5Z1, APAF1, APBA1, APBA2, APBA3, APBB1, APBB2, APBB3, APC,
APC2, APCDD1L, APCDD1L-DT, APEH, APEX1, APEX2, APH1A, APH1B, API5, APIP, APLF, APLP1, APLP2, APMAP, APOB, APOL2, APOLD1, APOM, APOO, APOOL, APP, APP-DT, APPBP2, APPL1, APPL2,
APRT, APTR, APTX, AQP11, AQP3, AQP5, AQP5-AS1, AQP6, AQP7, AQR, ARAF, ARAP1, ARAP2, ARAP3, ARB2A, ARC, ARCN1, AREL1, ARF1, ARF3, ARF4, ARF5, ARF6, ARFGAP1, ARFGAP2,
ARFGAP3, ARFGEF1, ARFGEF1-DT, ARFGEF2, ARFIP1, ARFIP2, ARFRP1, ARG2, ARGLU1, ARHGAP1, ARHGAP11A, ARHGAP11B-DT, ARHGAP12, ARHGAP19, ARHGAP19-SLIT1, ARHGAP21, ARHGAP22, ARHGAP23, ARHGAP24, ARHGAP26, ARHGAP28, ARHGAP29-AS1, ARHGAP30, ARHGAP31, ARHGAP31-AS1,
ARHGAP32, ARHGAP4, ARHGAP40, ARHGAP42, ARHGAP44, ARHGAP45, ARHGAP5, ARHGAP8, ARHGDIA, ARHGDIG, ARHGEF1, ARHGEF10, ARHGEF10L, ARHGEF11, ARHGEF12, ARHGEF16, ARHGEF17, ARHGEF17-AS1, ARHGEF18, ARHGEF19, ARHGEF2, ARHGEF2-AS2, ARHGEF25, ARHGEF26, ARHGEF26-AS1,
ARHGEF28, ARHGEF3, ARHGEF33, ARHGEF37, ARHGEF38, ARHGEF39, ARHGEF6, ARHGEF7, ARHGEF9, ARID1A, ARID1B, ARID2, ARID3B, ARID4A, ARID4B, ARID5B, ARIH1, ARIH2, ARIH2OS, ARK2N, ARL1, ARL10, ARL13B, ARL14EP, ARL15,
ARL16, ARL2, ARL2-SNX15, ARL2BP, ARL3, ARL4A, ARL4D, ARL5A, ARL5B, ARL6, ARL6IP1, ARL6IP4, ARL6IP5, ARL6IP6, ARL8A, ARL8B, ARLNC1, ARMC1, ARMC10, ARMC2, ARMC3, ARMC5, ARMC6, ARMC7, ARMC8,
ARMC9, ARMCX1, ARMCX2, ARMCX3, ARMCX5, ARMCX5-GPRASP2, ARMCX6, ARMH1, ARMH3, ARMH4, ARNT, ARNT2, ARNT2-DT, ARPC1A, ARPC1B, ARPC2, ARPC3, ARPC4, ARPC4-TTLL3, ARPC5, ARPC5L, ARPIN, ARPIN-AP3S2, ARPP19, ARRB1,
ARRB2, ARRDC1, ARRDC1-AS1, ARRDC2, ARRDC3, ARRDC3-AS1, ARSA, ARSD, ARSG, ARSJ, ARSK, ARV1, ASAH2B, ASAP1, ASAP2, ASB1, ASB13, ASB16-AS1, ASB6, ASB7, ASB8, ASCC1, ASCC2, ASCC3, ASF1A,
ASF1B, ASH1L, ASH2L, ASIC1, ASL, ASNSD1, ASPG, ASPH, ASPHD1, ASPM, ASPNAT, ASPSCR1, ASRGL1, ASTE1, ASTN2, ASXL1, ASXL2, ATAD1, ATAD2, ATAD2B, ATAD3A, ATAD3B, ATAD5, ATAT1, ATE1,
ATF1, ATF2, ATF3, ATF4, ATF5, ATF6, ATF6-DT, ATF6B, ATF7, ATF7-NPFF, ATF7IP, ATF7IP2, ATG10, ATG101, ATG12, ATG13, ATG14, ATG16L1, ATG16L2, ATG2A, ATG3, ATG4A, ATG4B, ATG4C, ATG4D,
ATG5, ATG7, ATG9A, ATIC, ATL1, ATL2, ATL3, ATM, ATMIN, ATN1, ATOH8, ATOSA, ATOSB, ATOX1, ATP10D, ATP11A, ATP11B, ATP13A1, ATP13A2, ATP13A3, ATP13A4, ATP1A1, ATP1A1-AS1, ATP1B1, ATP1B3,
ATP23, ATP2A1, ATP2A1-AS1, ATP2A2, ATP2B1, ATP2B1-AS1, ATP2B4, ATP2C1, ATP4A, ATP5F1A, ATP5F1B, ATP5F1C, ATP5F1D, ATP5F1E, ATP5IF1, ATP5MC1, ATP5MC2, ATP5MC3, ATP5ME, ATP5MF, ATP5MF-PTCD1, ATP5MG, ATP5MJ, ATP5MK, ATP5PB,
ATP5PD, ATP5PF, ATP5PO, ATP6AP1, ATP6AP1-DT, ATP6AP2, ATP6V0A1, ATP6V0A2, ATP6V0B, ATP6V0C, ATP6V0CP3, ATP6V0D1, ATP6V0D1-DT, ATP6V0E1, ATP6V0E2, ATP6V0E2-AS1, ATP6V1A, ATP6V1B1-AS1, ATP6V1B2, ATP6V1C1, ATP6V1D, ATP6V1E1, ATP6V1E2, ATP6V1F, ATP6V1G1,
ATP6V1G2, ATP6V1G2-DDX39B, ATP6V1H, ATP7A, ATP7B, ATP8A1, ATP8B1, ATP8B1-AS1, ATP8B2, ATP8B3, ATP9B, ATPAF1, ATPAF2, ATPSCKMT, ATR, ATRAID, ATRN, ATRNL1, ATXN1, ATXN10, ATXN1L, ATXN2, ATXN2L, ATXN3, ATXN7,
ATXN7L1, ATXN7L2, ATXN7L3, ATXN7L3B, AUH, AUNIP, AUP1, AURKA, AURKAIP1, AURKB, AUTS2, AVEN, AVL9, AVPI1, AXDND1, AXIN1, AXIN2, AXL, AZI2, AZIN1, B2M, B3GALNT2, B3GALT4, B3GALT6, B3GALT9,
B3GAT3, B3GLCT, B3GNT4, B3GNT5, B4GALNT1, B4GALNT4, B4GALT1, B4GALT1-AS1, B4GALT2, B4GALT3, B4GALT4, B4GALT5, B4GALT6, B4GALT7, B4GAT1, B4GAT1-DT, B9D1, B9D2, BABAM1, BABAM2, BACC1, BACE1, BACE2, BACH2, BAD,
BAG1, BAG2, BAG3, BAG4, BAG5, BAG6, BAHCC1, BAHD1, BAIAP2, BAIAP2-DT, BAIAP2L1, BAK1, BAMBI, BANF1, BANP, BAP1, BARD1, BARHL1, BASP1, BASP1-AS1, BATF2, BATF3, BAX, BAZ1A, BAZ1A-AS1,
BAZ1B, BAZ2A, BAZ2B, BBC3, BBIP1, BBLN, BBOF1, BBS1, BBS10, BBS2, BBS4, BBS5, BBS7, BBS7-DT, BBS9, BBX, BCAN-AS2, BCAP29, BCAP31, BCAR1, BCAR3, BCAS2, BCAS3, BCAS4, BCAT1,
BCAT2, BCCIP, BCDIN3D, BCDIN3D-AS1, BCKDHA, BCKDHB, BCKDK, BCL10, BCL11A, BCL2, BCL2L1, BCL2L11, BCL2L12, BCL2L13, BCL2L2, BCL2L2-PABPN1, BCL6, BCL6B, BCL7A, BCL7B, BCL7C, BCL9, BCL9L, BCLAF1, BCOR,
BCORL1, BCR, BCRP2, BCRP8, BCS1L, BDH1, BDKRB2, BDNF, BDNF-AS, BDP1, BEAN1, BECN1, BEGAIN, BEND3, BEND4, BEND6, BEND7, BEST3, BET1, BET1L, BEX3, BFAR, BFSP1, BHLHE40, BHLHE40-AS1,
BHLHE41, BICC1, BICD1, BICD2, BICDL1, BICRA, BICRA-AS2, BICRAL, BIN1, BIN3, BIRC2, BIRC3, BIRC5, BIRC6, BIVM, BKGD, BLACAT1, BLCAP, BLM, BLMH, BLOC1S1, BLOC1S2, BLOC1S3, BLOC1S4, BLOC1S5,
BLOC1S5-TXNDC5, BLOC1S6, BLTP1, BLTP2, BLTP3A, BLTP3B, BLTP3B-DT, BLVRB, BLZF1, BMAL2, BMERB1, BMF, BMI1, BMP1, BMP2, BMP2K, BMP2K-DT, BMP4, BMP6, BMPR1A, BMS1, BMS1P1, BMS1P4, BMS1P4-AGAP5, BNC2,
BNC2-AS1, BNIP1, BNIP2, BNIP3, BNIP3L, BOC, BOD1, BOD1L1, BOLA1, BOLA3, BOLA3-DT, BOLL, BOP1, BORA, BORCS5, BORCS7, BORCS8, BPGM, BPHL, BPIFB4, BPNT1, BPNT2, BPTF, BRAF, BRAP,
BRAT1, BRCA1, BRCA2, BRCC3, BRD1, BRD10, BRD2, BRD3, BRD3OS, BRD4, BRD7, BRD8, BRD9, BRF1, BRF2, BRI3, BRI3BP, BRICD5, BRINP1, BRINP3, BRINP3-DT, BRIP1, BRIX1, BRK1, BRME1,
BRMS1, BROX, BRPF1, BRPF3, BRSK1, BRSK2, BRWD1, BRWD3, BSCL2, BSDC1, BSG, BSN, BSN-DT, BTAF1, BTBD1, BTBD10, BTBD16, BTBD19, BTBD2, BTBD3, BTBD6, BTBD7, BTBD8, BTBD9, BTD,
BTF3, BTF3L4, BTG1, BTG2, BTG2-DT, BTG3, BTG3-AS1, BTK, BTN2A2, BTN2A3P, BTN3A2, BTNL12P, BTRC, BUB1, BUB1B, BUB3, BUD13, BUD13-DT, BUD23, BUD31, BX119904.2, BX284668.6, BX322559.1, BX323046.1, BX539320.1,
BX890604.1, BYSL, BZW1, BZW1-AS1, BZW2, C10orf143, C10orf67, C10orf88, C10orf88B, C10orf95-AS1, C11orf24, C11orf58, C11orf68, C11orf71, C11orf96, C11orf98, C12orf43, C12orf57, C12orf60, C12orf75, C12orf76, C14orf119, C14orf39, C14orf93, C15orf40,
C15orf61, C16orf46, C16orf95, C16orf95-DT, C17orf100, C17orf114, C17orf58, C17orf67, C17orf75, C18orf32, C18orf54, C19orf12, C19orf25, C19orf38, C19orf44, C19orf47, C19orf48P, C19orf53, C19orf73, C19orf81, C1D, C1GALT1, C1GALT1C1, C1orf105, C1orf122,
C1orf159, C1orf174, C1orf198, C1orf21, C1orf21-DT, C1orf216, C1orf220, C1orf35, C1orf50, C1orf52, C1orf53, C1orf56, C1orf74, C1QBP, C1QL1, C1QL4, C1QTNF1, C1QTNF2, C1QTNF6, C1RL, C1RL-AS1, C1S, C2, C20orf96, C21orf58,
C21orf91, C22orf23, C22orf39, C22orf46P, C2CD2, C2CD2L, C2CD3, C2CD5, C2orf15, C2orf42, C2orf68, C2orf69, C2orf76, C2orf92, C3, C3orf38, C3orf52, C3orf62, C3orf70, C3orf86P, C4BPB, C4orf33, C4orf36, C4orf46, C5AR1,
C5orf15, C5orf22, C5orf24, C5orf34, C5orf63, C6orf120, C6orf132, C6orf136, C6orf47, C6orf52, C6orf62, C6orf89, C7orf25, C8G, C8orf33, C8orf44, C8orf48, C8orf58, C8orf74, C8orf76, C8orf82, C8orf88, C9, C9orf163, C9orf40,
C9orf43, C9orf72, C9orf78, C9orf85, CA11, CA12, CA13, CA5BP1, CAAP1, CAB39, CAB39L, CABIN1, CABLES1, CABLES2, CABYR, CACHD1, CACNA1D, CACNA1G, CACNA1H, CACNA2D1, CACNA2D4, CACNB2, CACNB3, CACNB4, CACTIN,
CACTIN-AS1, CACUL1, CACYBP, CAD, CADPS2, CAGE1, CALB2, CALCOCO1, CALCOCO2, CALD1, CALHM2, CALM1, CALM2, CALM3, CALN1, CALR, CALR3, CALY, CAMK1, CAMK1D, CAMK2B, CAMK2D, CAMK2G, CAMK2N2, CAMK4,
CAMKK2, CAMKMT, CAMLG, CAMP, CAMSAP1, CAMSAP2, CAMTA1, CAMTA2, CAND1, CANT1, CANX, CAP1, CAP1P2, CAP2, CAPG, CAPN1, CAPN1-AS1, CAPN10, CAPN10-DT, CAPN14, CAPN15, CAPN2, CAPN7, CAPN8, CAPNS1,
CAPRIN1, CAPRIN2, CAPS2, CAPZA1, CAPZA2, CAPZB, CARD10, CARD14, CARD19, CARD8, CARD8-AS1, CARF, CARHSP1, CARHSP1-DT, CARM1, CARMIL1, CARMIL3, CARNMT1, CARS1, CARS2, CASC11, CASC2, CASC3, CASD1, CASK,
CASKIN2, CASP2, CASP3, CASP4, CASP8, CASP9, CAST, CASTOR1, CASTOR3P, CASZ1, CAT, CATSPER1, CATSPER2, CATSPER2P1, CATSPERD, CATSPERE, CATSPERG, CAV1, CAVIN1, CBARP, CBFA2T2, CBFB, CBLB, CBLL1, CBLL1-AS1,
CBLN2, CBLN3, CBR1, CBR3-AS1, CBR4, CBX1, CBX2, CBX3, CBX3P2, CBX4, CBX5, CBX6, CBX7, CBX8, CBY1, CC2D1A, CC2D1B, CC2D2A, CC2D2B, CCAR1, CCAR2, CCDC102B, CCDC106, CCDC107, CCDC112,
CCDC117, CCDC12, CCDC120, CCDC121, CCDC122, CCDC124, CCDC125, CCDC126, CCDC127, CCDC134, CCDC137, CCDC138, CCDC14, CCDC142, CCDC144CP, CCDC146, CCDC148, CCDC15, CCDC150, CCDC157, CCDC159, CCDC163, CCDC167, CCDC169, CCDC169-SOHLH2,
CCDC171, CCDC174, CCDC18, CCDC181, CCDC186, CCDC190, CCDC191, CCDC192, CCDC22, CCDC24, CCDC25, CCDC28A, CCDC28A-AS1, CCDC28B, CCDC3, CCDC30, CCDC33-AS1, CCDC34, CCDC38, CCDC39-AS1, CCDC40, CCDC43, CCDC47, CCDC51, CCDC57,
CCDC59, CCDC6, CCDC61, CCDC66, CCDC7, CCDC71, CCDC71L, CCDC74A, CCDC77, CCDC78, CCDC80, CCDC82, CCDC83, CCDC85A, CCDC85C, CCDC86, CCDC86P2, CCDC87, CCDC88A, CCDC88B, CCDC88C, CCDC88C-DT, CCDC9, CCDC90B, CCDC91,
CCDC92, CCDC92B, CCDC93, CCDC97, CCDC9B, CCHCR1, CCKBR, CCM2, CCN1, CCN5, CCNA2, CCNB1, CCNB1IP1, CCNB2, CCNC, CCND1, CCND3, CCNDBP1, CCNE1, CCNE2, CCNF, CCNG1, CCNG2, CCNH, CCNI,
CCNJ, CCNJL, CCNK, CCNL1, CCNL2, CCNO, CCNO-DT, CCNQ, CCNT1, CCNT2, CCNY, CCNYL2, CCP110, CCPG1, CCR1, CCR10, CCS, CCSAP, CCSER1, CCSER2, CCT2, CCT3, CCT4, CCT5, CCT6A,
CCT6B, CCT6P1, CCT6P3, CCT7, CCT8, CCZ1, CCZ1B, CCZ1P1, CD101-AS1, CD109-AS1, CD151, CD164, CD22, CD24, CD247, CD27-AS1, CD274, CD276, CD2AP, CD2BP2, CD300A, CD302, CD320, CD34, CD44,
CD46, CD47, CD55, CD58, CD59, CD63, CD63-AS1, CD68, CD72, CD81, CD81-AS1, CD82, CD83, CD86, CD9, CD99, CD99L2, CD99P1, CDADC1, CDAN1, CDC123, CDC14A, CDC14B, CDC16, CDC20,
CDC20-DT, CDC20B, CDC23, CDC25A, CDC25B, CDC25C, CDC26, CDC27, CDC34, CDC37, CDC37L1, CDC37L1-DT, CDC40, CDC42, CDC42BPA, CDC42BPB, CDC42BPG, CDC42EP1, CDC42EP2, CDC42EP3, CDC42EP4, CDC42SE1, CDC42SE2, CDC45, CDC50A,
CDC50B, CDC5L, CDC6, CDC7, CDC73, CDCA2, CDCA3, CDCA4, CDCA5, CDCA7, CDCA7L, CDCA8, CDCP1, CDH13-AS2, CDH2, CDH24, CDHR2, CDHR3, CDIN1, CDIP1, CDIPT, CDIPTOSP, CDK1, CDK10, CDK11A,
CDK11B, CDK12, CDK13, CDK15, CDK16, CDK17, CDK18, CDK19, CDK20, CDK2AP1, CDK2AP2, CDK3, CDK4, CDK5, CDK5R1, CDK5RAP1, CDK5RAP2, CDK5RAP3, CDK6, CDK6-AS1, CDK7, CDK8, CDK9, CDKAL1, CDKL1,
CDKL3, CDKN1A, CDKN1B, CDKN2AIP, CDKN2B, CDKN2C, CDKN2D, CDKN3, CDNF, CDON, CDPF1, CDR2, CDR2-DT, CDR2L, CDRT15P3, CDS2, CDT1, CDV3, CDYL, CDYL-AS1, CDYL2, CEACAM21, CEBPA, CEBPA-DT, CEBPB,
CEBPB-AS1, CEBPD, CEBPG, CEBPZ, CEBPZOS, CELF1, CELF6, CELSR1, CELSR2, CELSR3, CEMIP, CEMP1, CENATAC, CENPA, CENPB, CENPBD1P, CENPC, CENPE, CENPF, CENPH, CENPI, CENPK, CENPL, CENPM, CENPN,
CENPO, CENPP, CENPQ, CENPS, CENPS-CORT, CENPT, CENPU, CENPV, CENPW, CENPX, CEP104, CEP112, CEP120, CEP126, CEP128, CEP131, CEP135, CEP15, CEP152, CEP162, CEP164, CEP170, CEP170B, CEP19, CEP192,
CEP20, CEP250, CEP290, CEP295, CEP350, CEP41, CEP43, CEP44, CEP55, CEP57, CEP57L1, CEP63, CEP68, CEP70, CEP72, CEP76, CEP78, CEP83, CEP83-DT, CEP85, CEP89, CEP95, CEPT1, CERCAM, CERKL,
CERS2, CERS5, CERS6, CERT1, CES2, CES4A, CETN2, CETN3, CETN3-AS1, CETP, CFAP119, CFAP144, CFAP184, CFAP20, CFAP206, CFAP20DC, CFAP210, CFAP221, CFAP263, CFAP276, CFAP298, CFAP298-TCP10L, CFAP300, CFAP36, CFAP410,
CFAP418, CFAP43, CFAP46, CFAP47, CFAP52, CFAP53, CFAP54, CFAP57, CFAP61, CFAP65-AS1, CFAP68, CFAP69, CFAP70, CFAP73, CFAP74, CFAP77, CFAP96, CFAP97, CFAP99, CFB, CFDP1, CFL1, CFL1P1, CFL2, CFLAR,
CGA, CGAS, CGGBP1, CGN, CGREF1, CGRRF1, CH25H, CHAC1, CHAC2, CHADL, CHAF1A, CHAF1B, CHAMP1, CHCHD1, CHCHD10, CHCHD2, CHCHD3, CHCHD4, CHCHD5, CHCHD6, CHCHD7, CHCT1, CHD1, CHD1L, CHD2,
CHD3, CHD5, CHD6, CHD8, CHD9, CHD9NB, CHEK1, CHEK2, CHERP, CHFR, CHGB, CHIC1, CHIC2, CHID1, CHILL1, CHKA, CHKB, CHKB-CPT1B, CHKB-DT, CHLSN, CHM, CHML, CHMP1A, CHMP1B, CHMP2A,
CHMP2B, CHMP3, CHMP4A, CHMP4B, CHMP5, CHMP6, CHMP7, CHN1, CHORDC1, CHP1, CHPF, CHPF2, CHPT1, CHRAC1, CHRM3-AS1, CHRM4, CHRNA1, CHRNA5, CHRNA7, CHRNB1, CHRNE, CHROMR, CHST10, CHST11, CHST12,
CHST13, CHST14, CHST15, CHST2, CHSY1, CHTF18, CHTF8, CHTOP, CHUK, CHURC1, CHURC1-FNTB, CIAO1, CIAO2A, CIAO2B, CIAO3, CIAPIN1, CIART, CIB1, CIB2, CIBAR1, CIBAR1-DT, CIC, CIDEB, CIDECP1, CILK1,
CIMAP1C, CIMIP2C, CIMIP5, CIMIP6, CINP, CIP2A, CIPC, CIRBP, CIRSR, CISD1, CISD2, CISD3, CIT, CITED1, CITED2, CIZ1, CKAP2L, CKAP4, CKAP5, CKB, CKLF, CKLF-CMTM1, CKMT2-AS1, CKS1B, CKS2,
CLASP1, CLASP2, CLASRP, CLBA1, CLCC1, CLCF1, CLCN2, CLCN3, CLCN4, CLCN5, CLCN6, CLCN7, CLDN1, CLDN12, CLDN14-AS1, CLDN16, CLDN4, CLDN6, CLDND1, CLDND1-AS1, CLDND2, CLEC16A, CLEC2D, CLEC4OP, CLGN,
CLHC1, CLIC1, CLIC3, CLIC4, CLINT1, CLIP1, CLIP2, CLIP4, CLK1, CLK2, CLK3, CLK4, CLMB, CLMN, CLN3, CLN5, CLN6, CLN8, CLN8-AS1, CLNS1A, CLOCK, CLP1, CLPB, CLPP, CLPTM1,
CLPTM1L, CLPX, CLSPN, CLSTN1, CLSTN3, CLTA, CLTB, CLTC, CLTCL1, CLU, CLUH, CLYBL, CMAHP, CMAS, CMBL, CMC1, CMC2, CMC4, CMIP, CMPK1, CMPK2, CMTM3, CMTM4, CMTM6, CMTM7,
CMTR1, CMTR2, CNBD2, CNBP, CNDP2, CNEP1R1, CNGA1, CNGA4, CNGB1, CNIH1, CNIH2, CNIH3, CNIH3-AS2, CNIH4, CNKSR2, CNKSR3, CNN2, CNN3, CNNM2, CNNM3, CNNM4, CNOT1, CNOT10, CNOT11, CNOT12,
CNOT2, CNOT3, CNOT4, CNOT6, CNOT6L, CNOT7, CNOT8, CNOT9, CNP, CNPPD1, CNPY2, CNPY4, CNRIP1, CNST, CNTD1, CNTLN, CNTN2, CNTN4, CNTNAP1, CNTNAP2, CNTRL, CNTROB, COA1, COA3, COA4,
COA5, COA6, COA6-AS1, COA7, COA8, COASY, COG1, COG2, COG3, COG4, COG5, COG6, COG7, COG8, COIL, COL12A1, COL13A1, COL16A1, COL19A1, COL20A1, COL4A1, COL4A2, COL4A5, COL4A6, COL5A1,
COL6A1, COL6A2, COL6A4P1, COL7A1, COL8A1, COL9A2, COLCA1, COLEC11, COLGALT1, COMMD1, COMMD10, COMMD2, COMMD3, COMMD3-BMI1, COMMD4, COMMD5, COMMD6, COMMD8, COMMD9, COMT, COMTD1, COP1, COPA, COPB1, COPB2,
COPB2-DT, COPE, COPG1, COPRS, COPS2, COPS3, COPS4, COPS5, COPS6, COPS7A, COPS7B, COPS8, COPS8-DT, COPS9, COPZ1, COPZ2, COQ10A, COQ10B, COQ2, COQ3, COQ4, COQ5, COQ6, COQ7, COQ7-DT,
COQ8A, COQ8B, COQ9, CORO1A, CORO1C, CORO2A, CORO7, COSMOC, COTL1, COX10, COX10-DT, COX11, COX14, COX15, COX16, COX17, COX18, COX19, COX20, COX4I1, COX5A, COX5B, COX6A1, COX6B1, COX6C,
COX6CP18, COX6CP5, COX7A2, COX7A2L, COX7B, COX7C, COX8A, COXFA4, COXFA4L2, COXFA4L3, CP, CPA4, CPAP, CPB2-AS1, CPD, CPE, CPEB1, CPEB1-AS1, CPEB2, CPEB2-DT, CPEB3, CPEB4, CPED1, CPLANE1, CPLANE2,
CPNE1, CPNE2, CPNE3, CPNE5, CPNE7, CPNE8, CPNE9, CPOX, CPPED1, CPQ, CPS1, CPSF1, CPSF2, CPSF3, CPSF4, CPSF6, CPSF7, CPT1A, CPT1C, CPTP, CR559946.1, CRACD, CRACR2A, CRADD, CRAMP1,
CRAT, CRB1, CRBN, CRCP, CREB1, CREB3, CREB3L1, CREB3L2, CREB3L4, CREB5, CREBBP, CREBL2, CREBRF, CREBZF, CREG2, CRELD1, CRELD2, CREM, CRIM1, CRIM1-DT, CRIP1, CRIP2, CRIP3, CRIPT, CRK,
CRKL, CRLF1, CRLF3, CRLS1, CRMP1, CRNKL1, CROCC, CROCCP2, CROCCP3, CROT, CRPPA, CRTAP, CRTC1, CRTC2, CRTC3, CRTC3-AS1, CRY1, CRY2, CRYBB2P1, CRYBG3, CRYGEP, CRYL1, CRYZ, CRYZL1, CS,
CSAD, CSDE1, CSE1L, CSE1L-DT, CSF1, CSF2RA, CSGALNACT1-AS1, CSGALNACT2, CSGALNACT2-DT, CSK, CSKMT, CSMD3, CSNK1A1, CSNK1D, CSNK1E, CSNK1G1, CSNK1G2, CSNK1G3, CSNK2A1, CSNK2A2, CSNK2B, CSPG5, CSPP1, CSRNP2, CSRP1,
CSRP1-AS1, CST3, CSTB, CSTBP1, CSTF1, CSTF2, CSTF2T, CSTF3, CSTF3-DT, CSTPP1, CT62, CT66, CT70, CT75, CTB-30L5.1, CTBP1, CTBP1-DT, CTBP2, CTCF, CTDNEP1, CTDP1, CTDP1-DT, CTDSP1, CTDSP2, CTDSPL2,
CTH, CTHRC1, CTIF, CTNNA1, CTNNA1-AS1, CTNNA2, CTNNB1, CTNNBIP1, CTNNBL1, CTNND1, CTNS, CTPS1, CTR9, CTSA, CTSB, CTSC, CTSD, CTSL, CTSO, CTTN, CTTNBP2NL, CTU1, CTU2, CTXN1, CUEDC1
